GO term: negative regulation of growth
Species: Bos taurus
Database: Gene Ontology annotations
Description: Any process that stops, prevents or reduces the rate or extent of growth, the increase in size or mass of all or part of an organism.
Identifier: GO:0045926
Synonyms: down regulation of growth; down-regulation of growth; downregulation of growth
Parent terms: is a regulation of growth; is a negative regulation of biological process
Regulates: negatively regulates growth
Child terms with annotated genes: negative regulation of cell growth (68); negative regulation of developmental growth (19)
Aspect: biological process
Evidence codes: IEA electronic annotation; ISS sequence or structural similarity

Genes annotated directly: involved in, IEA (7):
ING4 STK3 ALOX15B CDKN1B IGFBP5 PTK6 CDKN1A

Genes annotated directly: involved in, ISS (5):
- P55943
- MT2A (metallothionein 2A)
- P55942
- MT1A (metallothionein-1A)
- MTNR1A (melatonin receptor 1A)

Further genes annotated to more specific terms (76):
- A0AAF6ZDH4
- ABHD17A (abhydrolase domain containing 17A, depalmitoylase)
- ACVR1B (activin A receptor type 1B)
- ACVRL1 (activin A receptor like type 1)
- ADAM15 (ADAM metallopeptidase domain 15)
- BCL6 (BCL6 transcription repressor)
- BMP10 (bone morphogenetic protein 10)
- BMPR2 (bone morphogenetic protein receptor type 2)
- BRCA1 (BRCA1 DNA repair associated)
- CCDC85B (coiled-coil domain containing 85B)
- CDKL3 (cyclin dependent kinase like 3)
- CDKN2A (cyclin dependent kinase inhibitor 2A)
- CDKN2AIP (CDKN2A interacting protein)
- CDKN2D (cyclin dependent kinase inhibitor 2D)
- CGRRF1 (cell growth regulator with ring finger domain 1)
- CYP27B1 (cytochrome P450 family 27 subfamily B member 1)
- DACT3 (dishevelled binding antagonist of beta catenin 3)
- DCBLD2 (discoidin, CUB and LCCL domain containing 2)
- DCSTAMP (dendrocyte expressed seven transmembrane protein)
- DCUN1D3 (defective in cullin neddylation 1 domain containing 3)
- DIP2B (disco interacting protein 2 homolog B)
- DUSP10 (dual specificity phosphatase 10)
- EPHA7 (EPH receptor A7)
- FBP1 (fructose-bisphosphatase 1)
- FHL1 (four and a half LIM domains 1)
- FRZB (frizzled related protein)
- GAS1 (growth arrest specific 1)
- GDF15 (growth differentiation factor 15)
- GDF2 (growth differentiation factor 2)
- GJA1 (gap junction protein alpha 1)
- GNAS (GNAS complex locus)
- HNF4A (hepatocyte nuclear factor 4 alpha)
- HRG (histidine rich glycoprotein)
- HYAL1 (hyaluronidase 1)
- HYAL2 (hyaluronidase 2)
- INHBA (inhibin subunit beta A)
- IP6K2 (inositol hexakisphosphate kinase 2)
- LATS2 (large tumor suppressor kinase 2)
- MAP2 (microtubule associated protein 2)
- MINAR1 (membrane integral NOTCH2 associated receptor 1)
- MSTN (myostatin)
- MT3 (metallothionein 3)
- MYL2 (myosin light chain 2)
- NAIF1 (nuclear apoptosis inducing factor 1)
- NME6 (NME/NM23 nucleoside diphosphate kinase 6)
- NOG (noggin)
- OSGIN1 (oxidative stress induced growth inhibitor 1)
- PML (PML nuclear body scaffold)
- PPP1R9B (protein phosphatase 1 regulatory subunit 9B)
- PPT1 (palmitoyl-protein thioesterase 1)
- PTPRJ (protein tyrosine phosphatase receptor type J)
- PTPRS (protein tyrosine phosphatase receptor type S)
- RACK1 (receptor for activated C kinase 1)
- RB1 (RB transcriptional corepressor 1)
- RBBP7 (RB binding protein 7, chromatin remodeling factor)
- RERG (RAS like estrogen regulated growth inhibitor)
- RTN4 (reticulon 4)
- SEMA3G (semaphorin 3G)
- SESN2 (sestrin 2)
- SH3BP4 (SH3 domain binding protein 4)
- SLC6A4 (solute carrier family 6 member 4)
- SLIT2 (slit guidance ligand 2)
- SMAD3 (SMAD family member 3)
- SMARCA2 (SWI/SNF related, matrix associated, actin dependent regulator of chromatin, subfamily a, member 2)
- SMARCA4 (SWI/SNF related, matrix associated, actin dependent regulator of chromatin, subfamily a, member 4)
- SOX17 (SRY-box transcription factor 17)
- SPHK2 (sphingosine kinase 2)
- STK11 (serine/threonine kinase 11)
- TGFB1 (transforming growth factor beta 1)
- TGFB2 (transforming growth factor beta 2)
- TP53 (tumor protein p53)
- TSPYL2 (TSPY like 2)
- VGLL4 (vestigial like family member 4)
- WT1 (WT1 transcription factor)
- WWC1 (WW and C2 domain containing 1)
- WWC2 (WW and C2 domain containing 2)
